Organism: Xenopus tropicalis
Source: Alliance of Genome Resources disease annotations
Evidence codes: IEA electronic annotation

Associated genes (183):
- acaca: implicated via orthology, IEA based on Acaca (Rno)
- acacb: implicated via orthology, IEA based on Acacb (Rno)
- acsl1: marker via orthology, IEA based on ACSL1 (Hsa)
- adipoq: marker via orthology, IEA based on Adipoq (Rno)
- adipor1: marker via orthology, IEA based on Adipor1 (Rno) | implicated via orthology, IEA based on ADIPOR1 (Hsa)
- adipor2: marker via orthology, IEA based on Adipor2 (Rno)
- adm: marker via orthology, IEA based on ADM (Hsa)
- adora1: implicated via orthology, IEA based on ADORA1 (Hsa), Adora1 (Rno)
- adrb2: implicated via orthology, IEA based on ADRB2 (Hsa), Adrb2 (Rno)
- agt: implicated via orthology, IEA based on AGT (Hsa)
- agtr1: marker via orthology, IEA based on Agtr1a (Rno)
- agtr2: marker via orthology, IEA based on Agtr2 (Rno)
- ahsg: marker via orthology, IEA based on AHSG (Hsa)
- akt2: implicated via orthology, IEA based on AKT2 (Hsa)
- aldh2: marker via orthology, IEA based on Aldh2 (Rno)
- apln: marker via orthology, IEA based on Apln (Rno)
- apoc1: implicated via orthology, IEA based on APOC1 (Hsa)
- ar: implicated via orthology, IEA based on AR (Hsa)
- arg1 (arginase 1): marker via orthology, IEA based on Arg1 (Rno)
- atm: implicated via orthology, IEA based on ATM (Hsa) | marker via orthology, IEA based on Atm (Rno)
- atp1a2 (ATPase, Na+/K+ transporting, alpha 2 polypeptide): implicated via orthology, IEA based on ATP1A2 (Hsa)
- bad: implicated via orthology, IEA based on Bad (Rno)
- bche: marker via orthology, IEA based on BCHE (Hsa)
- bscl2: implicated via orthology, IEA based on Bscl2 (Rno)
- c1r: marker via orthology, IEA based on C1R (Hsa)
- c1rl: marker via orthology, IEA based on C1R (Hsa)
- capn10: implicated via orthology, IEA based on CAPN10 (Hsa)
- casp10: marker via orthology, IEA based on Casp8 (Rno)
- casp3.2: marker via orthology, IEA based on Casp3 (Rno)
- casp8: marker via orthology, IEA based on Casp8 (Rno)
- cat: implicated via orthology, IEA based on CAT (Hsa)
- cat.2: implicated via orthology, IEA based on CAT (Hsa)
- cat.3: implicated via orthology, IEA based on CAT (Hsa)
- cd36: implicated via orthology, IEA based on Cd36 (Rno)
- cd36l: implicated via orthology, IEA based on Cd36 (Rno)
- cdknx (cyclin-dependent kinase inhibitor xic1): implicated via orthology, IEA based on CDKN1C (Hsa)
- cnr1: implicated via orthology, IEA based on Cnr1 (Rno)
- coq2: marker via orthology, IEA based on Coq2 (Rno)
- cpb2: marker via orthology, IEA based on CPB2 (Hsa)
- cst8 (cystatin-C): marker via orthology, IEA based on CST3 (Hsa)
- cyp2r1: implicated via orthology, IEA based on CYP2R1 (Hsa)
- ddc: marker via orthology, IEA based on DDC (Hsa)
- dgat2: marker via orthology, IEA based on Dgat2 (Rno)
- dio2: implicated via orthology, IEA based on DIO2 (Hsa)
- dmbt1l: marker via orthology, IEA based on CD163 (Hsa)
- drd1: marker via orthology, IEA based on Drd1 (Rno)
- enpp1: implicated via orthology, IEA based on ENPP1 (Hsa)
- f7: marker via orthology, IEA based on F7 (Hsa)
- fabp2: implicated via orthology, IEA based on FABP2 (Hsa)
- fabp4: marker via orthology, IEA based on Fabp4 (Rno)
- fabp5: marker via orthology, IEA based on Fabp4 (Rno)
- fas: marker via orthology, IEA based on Fas (Rno)
- fasn: marker via orthology, IEA based on Fasn (Rno)
- fis1: marker via orthology, IEA based on Fis1 (Rno)
- foxc2: implicated via orthology, IEA based on FOXC2 (Hsa)
- foxo1: marker via orthology, IEA based on Foxo1 (Rno)
- fto (FTO alpha-ketoglutarate dependent dioxygenase): implicated via orthology, IEA based on FTO (Hsa) | marker via orthology, IEA based on Fto (Rno)
- fxn: implicated via orthology, IEA based on FXN (Hsa)
- g6pd: marker via orthology, IEA based on G6pd (Rno)
- gck: implicated via orthology, IEA based on GCK (Hsa) | marker via orthology, IEA based on Gck (Rno)
- gfpt1: implicated via orthology, IEA based on GFPT1 (Hsa) | marker via orthology, IEA based on Gfpt1 (Rno)
- gip: marker via orthology, IEA based on Gip (Rno)
- glud1: implicated via orthology, IEA based on GLUD1 (Hsa)
- gnb3: implicated via orthology, IEA based on GNB3 (Hsa)
- gpam: marker via orthology, IEA based on Gpam (Rno)
- gpx3: marker via orthology, IEA based on Gpx3 (Rno)
- gsta4: marker via orthology, IEA based on GSTA4 (Hsa)
- gys1: implicated via orthology, IEA based on GYS1 (Hsa)
- hadh (hydroxyacyl-CoA dehydrogenase): implicated via orthology, IEA based on HADH (Hsa)
- hamp: marker via orthology, IEA based on Hamp (Rno)
- hmox1: marker via orthology, IEA based on HMOX1 (Hsa)
- hnf1a (HNF1 homeobox A): marker via orthology, IEA based on HNF1A (Hsa)
- hnf4a: implicated via orthology, IEA based on HNF4A (Hsa)
- hspd1: marker via orthology, IEA based on Hspd1 (Rno)
- htr2a: implicated via orthology, IEA based on HTR2A (Hsa)
- igfbp2: implicated via orthology, IEA based on IGFBP2 (Hsa)
- ikbkb (inhibitor of kappa light polypeptide gene enhancer in B-cells, kinase beta): marker via orthology, IEA based on Ikbkb (Rno)
- il18: marker via orthology, IEA based on IL18 (Hsa)
- il1b (interleukin 1 beta): marker via orthology, IEA based on Il1b (Rno)
- il6: implicated via orthology, IEA based on IL6 (Hsa), Il6 (Rno) | marker via orthology, IEA based on Il6 (Rno)
- il6r: marker via orthology, IEA based on IL6R (Hsa)
- inppl1a: implicated via orthology, IEA based on Inppl1 (Rno)
- ins: implicated via orthology, IEA based on INS (Hsa)
- insr: marker via orthology, IEA based on Insr (Rno)
- ireb2: marker via orthology, IEA based on Ireb2 (Rno)
- irs1 (insulin receptor substrate 1): implicated via orthology, IEA based on IRS1 (Hsa)
- irs2: implicated via orthology, IEA based on IRS2 (Hsa)
- kcnj11: implicated via orthology, IEA based on KCNJ11 (Hsa)
- kcnmb1: marker via orthology, IEA based on Kcnmb1 (Rno)
- klf11: implicated via orthology, IEA based on KLF11 (Hsa)
- lep: marker via orthology, IEA based on LEP (Hsa), Lep (Rno) | implicated via orthology, IEA based on Lep (Rno)
- lepr: implicated via orthology, IEA based on LEPR (Hsa), Lepr (Rno)
- lipc: implicated via orthology, IEA based on Lipc (Rno) | marker via orthology, IEA based on LIPC (Hsa)
- LOC100485189: implicated via orthology, IEA based on KLK1 (Hsa)
- LOC100485347: implicated via orthology, IEA based on KLK1 (Hsa)
- LOC100487533 (trypsin): implicated via orthology, IEA based on KLK1 (Hsa)
- LOC100494295: marker via orthology, IEA based on BCHE (Hsa)
- LOC100494743: marker via orthology, IEA based on ICAM1 (Hsa)
- LOC100494903: marker via orthology, IEA based on ICAM1 (Hsa)
- LOC100495918: marker via orthology, IEA based on NPPB (Hsa)
- LOC100496716: marker via orthology, IEA based on IL18 (Hsa)
- LOC100497196: marker via orthology, IEA based on PRL (Hsa)
- LOC100497748: marker via orthology, IEA based on THBD (Hsa)
- LOC100498019: marker via orthology, IEA based on PRL (Hsa)
- LOC100498318: marker via orthology, IEA based on CST3 (Hsa)
- LOC105946938: marker via orthology, IEA based on Il1b (Rno)
- lpin1: marker via orthology, IEA based on LPIN1 (Hsa)
- lta: implicated via orthology, IEA based on LTA (Hsa)
- mc4r (melanocortin 4 receptor): implicated via orthology, IEA based on Mc4r (Rno)
- mfn2: marker via orthology, IEA based on Mfn2 (Rno)
- mif: marker via orthology, IEA based on MIF (Hsa)
- mlxipl: marker via orthology, IEA based on Mlxipl (Rno)
- mlycd: marker via orthology, IEA based on Mlycd (Rno)
- mttp: implicated via orthology, IEA based on MTTP (Hsa)
- nampt: marker via orthology, IEA based on NAMPT (Hsa)
- nfe2l2: marker via orthology, IEA based on NFE2L2 (Hsa)
- nos2: marker via orthology, IEA based on Nos2 (Rno)
- nos3: marker via orthology, IEA based on Nos3 (Rno)
- npy5r: implicated via orthology, IEA based on Npy5r (Rno)
- parl: implicated via orthology, IEA based on PARL (Hsa) | marker via orthology, IEA based on Parl (Rno)
- pdx1: marker via orthology, IEA based on Pdx1 (Rno)
- pfkfb1: marker via orthology, IEA based on Pfkfb1 (Rno)
- pik3r1: implicated via orthology, IEA based on PIK3R1 (Hsa), Pik3r1 (Rno)
- pklr (pyruvate kinase L/R): marker via orthology, IEA based on Pklr (Rno)
- pmch: implicated via orthology, IEA based on Pmch (Rno)
- pmp2: marker via orthology, IEA based on Fabp4 (Rno)
- pon2: implicated via orthology, IEA based on PON1 (Hsa)
- pparg: implicated via orthology, IEA based on PPARG (Hsa)
- ppargc1a: marker via orthology, IEA based on Ppargc1a (Rno) | implicated via orthology, IEA based on PPARGC1A (Hsa)
- ppargc1b: marker via orthology, IEA based on PPARGC1B (Hsa), Ppargc1b (Rno)
- ppp1r3a: implicated via orthology, IEA based on PPP1R3A (Hsa)
- prdx3: marker via orthology, IEA based on Prdx3 (Rno)
- prkaa1: implicated via orthology, IEA based on Prkaa1 (Rno)
- prkaa2: implicated via orthology, IEA based on PRKAA2 (Hsa)
- prkcb: implicated via orthology, IEA based on Prkcb (Rno)
- prkcd: marker via orthology, IEA based on Prkcd (Rno)
- prkcq: marker via orthology, IEA based on Prkcq (Rno)
- prkcz: implicated via orthology, IEA based on PRKCZ (Hsa)
- prkd1: implicated via orthology, IEA based on PRKD1 (Hsa)
- prl: marker via orthology, IEA based on PRL (Hsa)
- prl.2: marker via orthology, IEA based on PRL (Hsa)
- pten: implicated via orthology, IEA based on Pten (Rno) | marker via orthology, IEA based on PTEN (Hsa), Pten (Rno)
- ptgis (prostaglandin I2 (prostacyclin) synthase): marker via orthology, IEA based on Ptgis (Rno)
- ptpn1: implicated via orthology, IEA based on PTPN1 (Hsa) | marker via orthology, IEA based on Ptpn1 (Rno)
- ptprf (protein tyrosine phosphatase receptor type F): implicated via orthology, IEA based on PTPRF (Hsa)
- rb1: marker via orthology, IEA based on RB1 (Hsa)
- rbp4: marker via orthology, IEA based on RBP4 (Hsa); IEA based on Rbp4 (Rno)
- rela: marker via orthology, IEA based on Rela (Rno)
- retn.3: marker via orthology, IEA based on RETN (Hsa)
- rps6kb1: marker via orthology, IEA based on Rps6kb1 (Rno)
- sbf1: implicated via orthology, IEA based on Sbf1 (Rno)
- scd: marker via orthology, IEA based on Scd (Rno)
- serpina1: marker via orthology, IEA based on SERPINA1 (Hsa)
- serpine1: marker via orthology, IEA based on Serpine1 (Rno)
- serpinf1 (serpin peptidase inhibitor, clade F (alpha-2 antiplasmin, pigment epithelium derived factor), member 1): implicated via orthology, IEA based on SERPINF1 (Hsa), Serpinf1 (Rno) | marker via orthology, IEA based on SERPINF1 (Hsa)
- si: marker via orthology, IEA based on Si (Rno)
- sirt1: implicated via orthology, IEA based on Sirt1 (Rno)
- sirt4: marker via orthology, IEA based on Sirt4 (Rno)
- slc27a4 (solute carrier family 27 member 4): marker via orthology, IEA based on SLC27A4 (Hsa)
- slc2a3: marker via orthology, IEA based on SLC2A3 (Hsa)
- slc2a4: marker via orthology, IEA based on SLC2A4 (Hsa)
- socs1: implicated via orthology, IEA based on socs1a (Dre)
- sod3: marker via orthology, IEA based on SOD3 (Hsa)
- srebf1: marker via orthology, IEA based on Srebf1 (Rno) | implicated via orthology, IEA based on SREBF1 (Hsa)
- stk11: marker via orthology, IEA based on Stk11 (Rno)
- syn1: marker via orthology, IEA based on Syn1 (Rno)
- tbc1d4: implicated via orthology, IEA based on TBC1D4 (Hsa)
- tcf7l2: implicated via orthology, IEA based on TCF7L2 (Hsa)
- tf: marker via orthology, IEA based on Tf (Rno)
- tfap2b: implicated via orthology, IEA based on TFAP2B (Hsa)
- thbd: marker via orthology, IEA based on THBD (Hsa)
- tnf: marker via orthology, IEA based on Tnf (Rno) | implicated via orthology, IEA based on TNF (Hsa), Tnf (Rno)
- tnfrsf11b (tumor necrosis factor receptor superfamily member 11b): marker via orthology, IEA based on TNFRSF11B (Hsa)
- tnfrsf1a: marker via orthology, IEA based on TNFRSF1A (Hsa)
- ucp1: implicated via orthology, IEA based on UCP1 (Hsa)
- ucp2: implicated via orthology, IEA based on UCP2 (Hsa)
- ucp3: implicated via orthology, IEA based on UCP3 (Hsa)
- vcam1: marker via orthology, IEA based on VCAM1 (Hsa)
- vwf: marker via orthology, IEA based on VWF (Hsa)
- XB5717875: marker via orthology, IEA based on Plac8 (Rno)
- XB990108: marker via orthology, IEA based on CST3 (Hsa)
- xbp1: marker via orthology, IEA based on Xbp1 (Rno)
- zbtb16: implicated via orthology, IEA based on Zbtb16 (Rno)

Further genes annotated to more specific terms (21):
- lpl (lipoprotein lipase)
- acsm3 (acyl-CoA synthetase medium chain family member 3)
- ddx17 (DEAD-box helicase 17)
- LOC100498609 (chymotrypsin-like elastase family member 2A)
- tp53inp1 (tumor protein p53 inducible nuclear protein 1)
- atp2a2 (ATPase, Ca++ transporting, cardiac muscle, slow twitch 2)
- LOC116412071 (chymotrypsin-like elastase family member 2A)
- neil1 (nei-like DNA glycosylase 1)
- LOC101734343 (chymotrypsin-like elastase family member 2A)
- dyrk1a.2 (dual-specificity tyrosine-(Y)-phosphorylation regulated kinase 1A, gene 2)
- ctf1 (cardiotrophin 1)
- cela2a (chymotrypsin like elastase 2A)
- sirt3 (sirtuin 3)
- gucy2c (guanylate cyclase 2C)
- hsd11b1 (hydroxysteroid (11-beta) dehydrogenase 1)
- fadd (Fas associated via death domain)
- bax (BCL2-associated X protein)
- prkci (protein kinase C iota)
- ddx5 (DEAD-box helicase 5)
- tmem18 (transmembrane protein 18)
- bcl2 (B-cell CLL/lymphoma 2)

Disease: hyperinsulinism
A syndrome with excessively high INSULIN levels in the BLOOD. It may cause HYPOGLYCEMIA. Etiology of hyperinsulinism varies, including hypersecretion of a beta cell tumor (INSULINOMA); autoantibodies against insulin (INSULIN ANTIBODIES); defective insulin receptor (INSULIN RESISTANCE); or overuse of exogenous insulin or HYPOGLYCEMIC AGENTS.
Identifier: DOID:2018
Synonyms: Compensatory Hyperinsulinemia; Endogenous Hyperinsulinism; Exogenous Hyperinsulinism; Hyperinsulinemia
Parent terms: is a endocrine pancreas disease; is a syndrome; is a glucose metabolism disease
Child terms with annotated genes: Insulin Resistance (26)
